Gene set: MP_ABNORMAL_FEMALE_GERM_CELL_MORPHOLOGY
Species: Mus musculus
Database: MSigDB 2026.2.Mm, Mammalian Phenotype Ontology
Description: any structural anomaly female germ cells whether they are undifferentiated or fully differentiated
Exact source: MP:0006361

Members (147):
1700028K03Rik, 4930447C04Rik, Adrm1, Ambp, Ankrd31, Atm, Atr, Bcl2, Bmi1, Bmp15, Brwd1, C1galt1, Casp2, Ccnb1ip1, Ccnb3, Cd9, Cdc20, Cdc25b, Cdk2, Cdk5rap2, Cep250, Cep63, Chd9, Cpeb3, Cttn,
Ddx4, Dmc1, Dnd1, Eef2k, Elavl2, Exo1, Exosc10, Fads2, Fancc, Fancl, Fbxo43, Fetub, Figla, Fmn2, Fmr1, Foxc1, Foxo3, Fshr, Ggt1, Gpr3, Hmmr, Hsf2, Immp2l, Inha, Irs2,
Kdm3b, Kif18a, Kit, Kitl, Lepr, Lfng, Lhb, Lhx8, Lin28a, Lsm14b, Mad2l2, Majin, Mcm8, Mcm9, Mcmdc2, Meiob, Meioc, Misfadt, Morc2b, Mos, Msh5, mt-Tk, Nbn, Nemp1, Nlrp2,
Nlrp4f, Nobox, Nos3, Npm2, Nrip1, Pabpc1l, Pabpn1l, Padi6, Patl2, Peg3, Pepd, Prdm1, Prdm9, Prr19, Ptger2, Ptgs2, Rad21l, Ranbp9, Rbm46, Rec8, Redic1, Rnf111, Rnf114, Rspo1, Scarb1,
Sh2b1, Slx4, Smarcad1, Sohlh1, Sohlh2, Sox3, Spata22, Spdya, Spidr, Spo11, Stag3, Stra8, Sun1, Syce1, Sycp2l, Taf4b, Tbpl2, Tdrd1, Terb1, Terc, Tet1, Tex12, Tgfbr3l, Thumpd1, Tm9sf5,
Tmco1, Trim37, Trip13, Trp73, Ubb, Ube3a, Uchl1, Usp1, Vrk1, Wdr48, Wdr62, Wnt4, Ybx2, Ythdc2, Zc3hc1, Zcchc8, Zcwpw1, Zfp296, Zfx, Zp1, Zp2, Zp3
